Gene list: hydroxylase
Organism: Homo sapiens
Source: Harmonizome dataset Phosphosite Textmining Biological Term Annotations
Set type: biological term
Association: protein-biological term associations by occurrence of biological term in abstracts of publications describing phosphosite on protein
Measurement: association by text-mining

Genes (23):
- AKT1 (AKT serine/threonine kinase 1)
- ATF2 (activating transcription factor 2)
- CAMK2A (calcium/calmodulin dependent protein kinase II alpha)
- CREB1 (cAMP responsive element binding protein 1)
- CYP17A1 (cytochrome P450 family 17 subfamily A member 1)
- GRIA1 (glutamate ionotropic receptor AMPA type subunit 1)
- GRIN2B (glutamate ionotropic receptor NMDA type subunit 2B)
- GSK3B (glycogen synthase kinase 3 beta)
- MAP2K1 (mitogen-activated protein kinase kinase 1)
- MAPK1 (mitogen-activated protein kinase 1)
- MAPK3 (mitogen-activated protein kinase 3)
- MAPKAPK2 (MAPK activated protein kinase 2)
- NR4A2 (nuclear receptor subfamily 4 group A member 2)
- PAH (phenylalanine hydroxylase)
- PDHA1 (pyruvate dehydrogenase E1 subunit alpha 1)
- PPP1R1B (protein phosphatase 1 regulatory inhibitor subunit 1B)
- PPP2R5D (protein phosphatase 2 regulatory subunit B'delta)
- RACK1 (receptor for activated C kinase 1)
- SNCA (synuclein alpha)
- SYN1 (synapsin I)
- TH (tyrosine hydroxylase)
- TPH1 (tryptophan hydroxylase 1)
- TPH2 (tryptophan hydroxylase 2)
